# PSMB2

Organism: Homo sapiens
Source: Harmonizome dataset Pathway Commons Protein-Protein Interactions
Set type: interacting protein
Association: protein-protein associations from low-throughput or high-throughput protein-protein interaction data
Measurement: association by data aggregation

proteasome (prosome, macropain) subunit, beta type, 2. The proteasome is a multicatalytic proteinase complex with a highly ordered ring-shaped 20S core structure. The core structure is composed of 4 rings of 28 non-identical subunits; 2 rings are composed of 7 alpha subunits and 2 rings are composed of 7 beta subunits. Proteasomes are distributed throughout eukaryotic cells at a high concentration and cleave peptides in an ATP/ubiquitin-dependent process in a non-lysosomal pathway. An essential function of a modified proteasome, the immunoproteasome, is the processing of class I MHC peptides. This gene encodes a member of the proteasome B-type family, also known as the T1B family, that is a 20S core beta subunit. Multiple alternatively spliced transcript variants encoding distinct isoforms have been found for this gene. [provided by RefSeq, Dec 2010] (NCBI Entrez Gene Database, 5690)

Genes (1309):
AARS1, ABAT, ABCE1, ABCF1, ACAA1, ACACA, ACAD9, ACADM, ACAT1, ACLY, ACO2, ACOT13, ACOX1, ACP1, ACSM3, ACTA2, ACTB, ACTBL2, ACTC1, ACTL6A, ACTN1, ACTN4, ACTR2, ACTR3, ACTR5,
ACTR8, ADAMTSL4, ADRM1, AFDN, AGFG1, AGL, AGO1, AGO2, AHCY, AHNAK, AIFM1, AIMP2, AK2, AKR1C1, AKR7A2, ALB, ALDH18A1, ALDH1B1, ALDH2, ALDH3A2, ALDH9A1, ALDOA, ALDOC, ALYREF, AMER1,
AMPD1, ANAPC1, ANAPC10, ANAPC11, ANAPC2, ANAPC4, ANAPC5, ANAPC7, ANGPT2, ANK2, ANKAR, ANKHD1, ANKRD17, ANP32A, ANP32B, ANXA1, ANXA2, ANXA4, ANXA7, AP2A1, AP2A2, AP2B1, AP2M1, AP2S1, AP3D1,
APC, APEX1, APOBEC3B, APOBEC3C, APOE, APRT, ARAP1, ARCN1, ARF1, ARF5, ARF6, ARHGAP1, ARHGEF1, ARL2, ARPC3, ARPC4, ASB11, ASNS, ASPH, ATAD3A, ATG3, ATG4B, ATG7, ATIC, ATP1A1,
ATP2A2, ATP5F1A, ATP5F1B, ATP5F1C, ATP5ME, ATP5MG, ATP5PO, ATP6V1B2, ATP6V1G2, ATXN2L, AXIN1, BAG2, BAG6, BCKDHA, BLVRB, BMP2K, BOLA2, BPNT1, BRIX1, BROX, BTRC, BUB1B, BUB3, BYSL, BZW1,
BZW2, C11orf58, C18orf32, C1QBP, CAB39, CACYBP, CAD, CALB1, CALCOCO2, CALM1, CALML5, CALR, CALU, CAND1, CANX, CAP1, CAPN1, CAPNS1, CAPRIN1, CAPZA1, CAPZB, CARM1, CAT, CBL, CBR3,
CBX3, CCAR1, CCNA1, CCNA2, CCNE1, CCNE2, CCT2, CCT3, CCT4, CCT5, CCT6A, CCT7, CCT8, CD2AP, CDC16, CDC20, CDC23, CDC26, CDC27, CDC5L, CDC73, CDIPT, CDK1, CDK12, CDK2,
CDK20, CDK4, CDK5, CELF2, CEP290, CFL1, CHCHD3, CHD4, CHMP2A, CHMP4B, CIRBP, CKAP5, CKB, CKM, CKMT1A, CKS1B, CLIC1, CLIC2, CLIC5, CLNS1A, CLTA, CLTB, CLTC, CLTCL1, CNBP,
CNDP2, CNN2, CNOT1, CNTNAP2, COASY, COMT, COPA, COPB1, COPE, COPG1, CORO1B, CORO1C, COXFA4, CPLX1, CPNE1, CPSF6, CPSF7, CRISPLD2, CRKL, CS, CSE1L, CSNK1A1, CSNK1A1L, CSNK2A1, CSNK2B,
CSTB, CTPS1, CTSA, CTSD, CTSH, CTTN, CUL1, CUL3, CUL5, CYCS, CYP2C8, CYP4Z2P, DAB2, DAGLB, DARS1, DAZAP1, DBN1, DCD, DCPH1, DDAH1, DDB1, DDOST, DDX1, DDX17, DDX18,
DDX20, DDX21, DDX39B, DDX3X, DDX42, DDX47, DDX49, DDX5, DDX6, DECR1, DGAT2L7P, DHX15, DHX16, DHX29, DHX30, DHX9, DIAPH1, DIMT1, DLAT, DLD, DNAJA1, DNAJB1, DNAJC10, DNAJC7, DNM1,
DNM1L, DNM2, DNMT1, DOK1, DPYSL2, DRC4, DRG1, DSC2, DSG1, DSP, DTD1, DUT, DYNC1H1, DYNLL1, EBNA1BP2, ECH1, ECPAS, EDC4, EEF1A1, EEF1A2, EEF1B2, EEF1D, EEF1E1, EEF1G, EEF2,
EFTUD2, EIF2S1, EIF2S3, EIF3A, EIF3B, EIF3C, EIF3D, EIF3E, EIF3F, EIF3I, EIF3K, EIF3L, EIF4A1, EIF4A3, EIF4E, EIF4G1, EIF4G2, EIF4G3, EIF4H, EIF5, EIF5A, EIF5A2, EIF5B, EIF6, ELAVL1,
ELOB, ELOC, EMD, EME1, EMG1, ENO1, ENO2, ENO3, EPB41, EPDR1, EPN1, EPPK1, EPRS1, EPS15, EPS15L1, ERC1, ERC2, ERCC1, ERCC4, ERLIN1, ERLIN2, ESD, ESYT1, ESYT2, ETF1,
ETFA, EWSR1, EXOC1, EXOC4, EXOSC9, EZR, F7, FAM91A1, FANCD2, FAR1, FARSB, FASN, FAU, FBL, FBXO2, FDFT1, FEN1, FERMT2, FERMT3, FH, FIS1, FKBP10, FKBP1A, FKBP4, FKBP8,
FLCN, FLG2, FLNA, FLNB, FLNC, FLOT1, FLOT2, FN1, FNIP1, FOLR1, FSCN1, FTSJ3, FUBP1, FUBP3, FUS, FYCO1, FZR1, G3BP1, G6PD, GABARAP, GABARAPL1, GABARAPL2, GALE, GALK1, GANAB,
GAPDH, GAR1, GARS1, GART, GDI1, GDI2, GEMIN2, GEMIN4, GEMIN6, GFAP, GLI3, GLRX3, GLUD1, GMPS, GNAI1, GNAI3, GNB1, GNB1L, GOLGA7, GOT1, GP1BB, GPC4, GPC6, GPI, GPX2,
GRB10, GRB2, GRWD1, GSK3B, GSN, GSTK1, GSTM1, GSTO1, GSTP1, GTF2B, GTF2I, GTF3C4, GTPBP4, GUK1, GYG1, GYS1, H1-10, H1-2, H1-4, H1-5, H2AC1, H2AC4, H2AZ2, H2BC11, H2BC12L,
H2BC13, H2BC21, H3-4, H4C6, HACD3, HADHA, HADHB, HBA2, HBE1, HBG1, HBG2, HBZ, HDAC1, HDHD5, HEATR1, HEBP2, HECW1, HIP1, HIP1R, HIRIP3, HK2, HMGA1, HMGB1, HMGB2, HNRNPA0,
HNRNPA1, HNRNPA2B1, HNRNPA3, HNRNPAB, HNRNPC, HNRNPD, HNRNPDL, HNRNPF, HNRNPH1, HNRNPH2, HNRNPH3, HNRNPK, HNRNPL, HNRNPM, HNRNPR, HNRNPU, HNRNPUL1, HOXA2, HP1BP3, HPRT1, HRAS, HRNR, HSD17B10, HSD17B4, HSP90AA1,
HSP90AA2P, HSP90AB1, HSP90B1, HSPA1B, HSPA1L, HSPA2, HSPA4, HSPA5, HSPA6, HSPA7, HSPA8, HSPA9, HSPB1, HSPD1, HSPE1, HSPG2, HSPH1, HUWE1, HYOU1, IARS1, IDH1, IDH2, IDI1, IGF2BP1, IGF2BP2,
IGF2BP3, IGF2R, IGHG1, IGHG2, IGHM, IGKV1-5, ILF2, ILF3, ILK, IMMT, IMPDH2, INO80, INO80B, INO80C, INO80D, INO80E, INPP4B, INPPL1, IPO4, IPO5, IPO7, IQCB1, IQGAP1, IQGAP3, IST1,
ITCH, ITGA11, ITGA4, ITGA5, ITGAV, ITGB1, ITSN2, JUP, KANK2, KARS1, KBTBD6, KEAP1, KHSRP, KIDINS220, KIF2C, KLHL12, KPNA2, KPNB1, KRT1, KRT10, KRT13, KRT14, KRT16, KRT17, KRT18,
KRT19, KRT2, KRT24, KRT3, KRT31, KRT4, KRT5, KRT6A, KRT6B, KRT6C, KRT75, KRT76, KRT77, KRT8, KRT82, KRT84, KRT9, KYAT3, KYNU, LARP1, LARS1, LASP1, LCP1, LDHA, LDHAL6A,
LDHB, LETM2, LGALS1, LGALS3BP, LGALS7B, LGMN, LMNA, LMNB1, LONP1, LOX, LPCAT2, LRBA, LRPPRC, LRRC59, LSM12, LSM2, LSM3, LTN1, LYAR, LYPLA1, LYPLA2, MACF1, MACROD1, MACROH2A1, MAD2L1,
MAG, MAP1B, MAP4, MAPRE1, MARK2, MARS1, MATR3, MBNL1, MCM2, MCM3, MCM4, MCM5, MCM6, MCM7, MCRS1, MDH1, MDH2, MDN1, MED14, MEMO1, MIF, MOGS, MOV10, MPP1, MRPL13,
MRPL16, MRPL19, MRPL43, MRPS23, MRPS28, MRPS34, MRPS6, MRTO4, MSI2, MSN, MSR1, MTHFD1, MTREX, MUS81, MYBBP1A, MYH10, MYH11, MYH9, MYL12B, MYL4, MYL6, MYO18A, MYO1C, NAA15, NAA38,
NACA, NAP1L1, NAPA, NAPG, NARS1, NAT10, NBR1, NCBP1, NCOA7, NDUFA2, NDUFA5, NDUFA9, NDUFS1, NDUFS3, NDUFV2, NECAP2, NEDD4, NEFM, NEK9, NFKB1, NFRKB, NHERF1, NHP2, NIF3L1, NIPSNAP1,
NIPSNAP2, NME1, NME2, NONO, NOP58, NPEPPS, NPM1, NQO1, NSDHL, NSMAF, NSUN2, NTPCR, NUCLEOLIN, NUDC, NUDT1, NUDT21, NUDT3, NUMA1, NUMB, NUP155, NUP188, NUP205, NUP210, NUP214, NUP88,
NUP93, NXF1, OAZ1, OAZ2, OAZ3, OLA1, OPA1, OTUB1, OXCT1, OXSR1, P4HB, PA2G4, PABPC1, PABPC4, PABPN1, PAFAH1B1, PAFAH1B2, PAFAH1B3, PAGR1, PAICS, PARP1, PCBD1, PCBP1, PCBP2, PCK2,
PCM1, PCMT1, PCNA, PCP4, PCP4L1, PDAP1, PDCD10, PDCD5, PDCD6, PDCD6IP, PDHA1, PDHB, PDIA3, PDIA4, PDIA6, PDLIM5, PEA15, PEBP1, PELP1, PES1, PFDN2, PFKL, PFKP, PFN1, PFN2,
PGAM1, PGAM2, PGAM5, PGD, PGK1, PGM2, PHB1, PHB2, PHF5A, PHGDH, PI4KA, PICALM, PIK3R2, PIN1, PIP, PIR, PKLR, PKM, PKP1, PLCB3, PLEC, PLK1, PLOD1, PLOD3, PLS3,
PMVK, PNP, POF1B, POLR1C, POLR2A, POLR2B, POLR2C, POMP, PPA1, PPIA, PPID, PPIH, PPIL1, PPP1CA, PPP1CB, PPP2CA, PPP2CB, PPP2R1A, PPP2R1B, PPP2R2B, PPP2R2D, PPP2R5A, PPP2R5B, PPP2R5C, PPP2R5D,
PPP2R5E, PPP3R1, PPT1, PRDX1, PRDX2, PRDX3, PRDX4, PRDX6, PRICKLE1, PRKAR2A, PRKCB, PRKCI, PRKDC, PRKN, PRMT1, PRMT5, PRPF19, PRPF3, PRPF38B, PRPF39, PRPF4, PRPF8, PRPH, PRPS2, PRRC2C,
PRXL2A, PSMA1, PSMA2, PSMA3, PSMA4, PSMA5, PSMA6, PSMA7, PSMA8, PSMB1, PSMB10, PSMB3, PSMB4, PSMB5, PSMB6, PSMB7, PSMB8, PSMB9, PSMC1, PSMC2, PSMC3, PSMC4, PSMC5, PSMC6, PSMD1,
PSMD10, PSMD11, PSMD12, PSMD13, PSMD14, PSMD2, PSMD3, PSMD4, PSMD5, PSMD6, PSMD7, PSMD8, PSMD9, PSME1, PSME3, PSME4, PSMG1, PSMG2, PTBP1, PTGES3, PTPN11, PTPN23, PUF60, PUM1, PUS1,
PWP1, PYCR1, PYCR2, PYCR3, PYGB, QARS, QDPR, QKI, QPCT, RAB10, RAB11B, RAB14, RAB15, RAB1A, RAB33B, RAB35, RAB39A, RAB3C, RAB5C, RAB7A, RAC1, RAC2, RACK1, RAD23A, RAD23B,
RAE1, RALY, RAN, RANBP1, RANBP6, RAP1B, RAP2B, RAP2C, RARS1, RAVER1, RBBP4, RBBP6, RBM12, RBM14, RBM3, RBM34, RBM39, RBM4, RBMX, RBMXL2, RBX1, RCBTB1, RCC1, RCC2, RCN2,
RDX, REL, RELA, RFC4, RNF146, RNH1, RO60, RPA1, RPA2, RPL10, RPL10A, RPL10L, RPL11, RPL12, RPL13, RPL13A, RPL14, RPL15, RPL17, RPL18, RPL18A, RPL19, RPL21, RPL22, RPL23,
RPL23A, RPL24, RPL26, RPL27, RPL27A, RPL28, RPL29, RPL3, RPL30, RPL31, RPL35, RPL36, RPL38, RPL4, RPL5, RPL6, RPL7, RPL7A, RPL8, RPLP0, RPLP1, RPLP2, RPN1, RPS10, RPS11,
RPS13, RPS14, RPS15, RPS15A, RPS16, RPS17, RPS18, RPS19, RPS2, RPS20, RPS21, RPS23, RPS24, RPS25, RPS26, RPS27, RPS27A, RPS28, RPS3, RPS3A, RPS4X, RPS5, RPS6, RPS7, RPS8,
RPS9, RPSA, RPTN, RRBP1, RSL1D1, RSU1, RTCB, RTRAF, RUVBL1, RUVBL2, S100A11, S100A16, S100A7, S100A8, S100A9, SAMHD1, SAR1A, SAR1B, SARS1, SART3, SCAP, SCRIB, SDCBP, SDHA, SDHB,
SEC16A, SEC22B, SEC23A, SEC23B, SEC24A, SEC24B, SEC24C, SEC31A, SEC61B, SEPTIN11, SEPTIN2, SEPTIN7, SEPTIN9, SERBP1, SERPINB13, SERPINB2, SERPINB3, SERPINB4, SERPINH1, SET, SF1, SF3A3, SF3B1, SF3B3, SFN,
SFPQ, SGPL1, SH3BGRL2, SHMT2, SIN3A, SIPA1, SKP1, SKP2, SLC25A1, SLC25A13, SLC25A3, SLC25A5, SLC2A1, SLC3A2, SLC5A3, SLIRP, SLX1B, SLX4, SLX4IP, SMAP2, SMARCA2, SMARCA5, SMC1A, SMCHD1, SMN2,
SMURF2, SNAP23, SNAP29, SND1, SNRNP200, SNRNP70, SNRPA, SNRPA1, SNRPB, SNRPC, SNRPD1, SNRPD2, SNRPD3, SNRPE, SNRPF, SNRPG, SNU13, SNX3, SPATA24, SPTAN1, SPTBN1, SQOR, SQSTM1, SRI, SRM,
SRP14, SRP9, SRRT, SRSF1, SRSF3, SRSF5, SRSF6, SRSF7, SRSF9, SSB, SSBP1, SSR4, SSRP1, ST13, STAT5B, STBD1, STIP1, STMN1, STOM, STON2, STRAP, STUB1, STX4, STXBP1, STXBP3,
SUB1, SUFU, SUMO2, SUPT16H, SUPT5H, SVOPL, SYK, SYN2, SYNCRIP, SYNE1, TAF15, TAGLN2, TALDO1, TARDBP, TARS1, TBC1D15, TBC1D2B, TCERG1, TCP1, TENM3, TEX10, TF, TFAM, TFG, TFPT,
TFRC, TGM1, TGM2, THBS1, THOC2, TIA1, TIAL1, TIMM17B, TIMM44, TIMM50, TK1, TKT, TLN1, TMED10, TMEM160, TMPO, TMX1, TNKS, TNKS2, TNPO1, TNPO2, TNRC6B, TOMM34, TOP1, TOP2A,
TPI1, TPM1, TPM3, TPR, TRA2A, TRAF6, TRAFD1, TRAP1, TRAPPC3, TRIM21, TRIM25, TRIM28, TST, TTC9C, TTLL12, TUBA1A, TUBA1B, TUBA1C, TUBA3C, TUBA4A, TUBA4B, TUBB, TUBB1, TUBB2A, TUBB3,
TUBB4B, TUBB6, TUBB8, TUFM, TWF2, TXN, TYMS, U2AF1, U2AF2, U2SURP, UBA52, UBAP2L, UBB, UBC, UBE2A, UBE2B, UBE2C, UBE2D1, UBE2E1, UBE2K, UBE2L3, UBE2M, UBE2N, UBE2NL, UBE2V1,
UBE3B, UBL5, UBR4, UCHL1, UCHL5, UCK2, UGDH, UPF1, UQCRC2, USP14, USP15, USP39, UTP18, VAMP2, VAMP8, VAPA, VARS1, VASP, VCAM1, VCL, VCP, VDAC1, VDAC2, VIM, VPS26A,
VPS28, VPS35, VPS45, VTA1, VTN, WBP2, WDR1, WDR11, WDR36, WDR45B, WDR77, XPO1, XPO5, XPOT, XRCC5, XRCC6, XRN2, YAE1, YARS1, YBX1, YBX3, YES1, YTHDC2, YTHDF2, YWHAB,
YWHAE, YWHAG, YWHAH, YWHAQ, YWHAZ, YY1, ZNFX1, ZW10, ZYX

Link: http://www.ncbi.nlm.nih.gov/gene/5690
